sphingoid metabolic process
Candida tropicalis MYA-3404, Gene Ontology annotations

The chemical reactions and pathways involving sphingoids, any of a class of compounds comprising sphinganine and its homologues and stereoisomers, and derivatives of these compounds.

Identifier: GO:0046519
Synonyms: sphingoid base metabolic process; sphingoid base metabolism; sphingoid metabolism
Parent terms: is a sphingolipid metabolic process
Aspect: biological process
Evidence codes: IEA electronic annotation

Genes annotated directly (1):
- RTA2 (phospholipid-translocating ATPase): acts upstream of or within, IEA
